# peptidylglycine monooxygenase activity

Organism: Sus scrofa
Source: Gene Ontology annotations
Aspect: molecular function
Evidence codes: IBA biological aspect of ancestor; IEA electronic annotation

Catalysis of the reaction: peptidyl-glycine + ascorbate + O2 = peptidyl(2-hydroxyglycine) + dehydroascorbate + H2O.

Genes annotated directly (1):
- PAM (peptidylglycine alpha-amidating monooxygenase): enables, IEA; IBA

Identifier: GO:0004504
Synonyms: peptidylglycine 2-hydroxylase activity
Parent terms: is a oxidoreductase activity, acting on paired donors, with incorporation or reduction of molecular oxygen, reduced ascorbate as one donor, and incorporation of one atom of oxygen
